Relations of Homo sapiens AGA in curated interaction databases, through Pathway Commons

AGA interacts with AADAT (BioGRID) [PMID 31536960]; ADGRG2 (HPRD) [PMID 15174051]; ADRA1B (HPRD) [PMID 15174051]; AHSG (HPRD) [PMID 15174051]; ALB (IntAct/BioGRID/HPRD) [PMID 15174051]; AMPD3 (HPRD) [PMID 15174051]; AP1M1 (HPRD) [PMID 15174051]; AP4E1 (HPRD) [PMID 15174051]; APOA1 (HPRD) [PMID 15174051]; APOA2 (HPRD) [PMID 15174051]; APOA4 (HPRD) [PMID 15174051]; APOC1 (HPRD) [PMID 15174051]; APOC2 (HPRD) [PMID 15174051]; APOC3 (HPRD) [PMID 15174051]; APOE (HPRD) [PMID 15174051]; ATM (HPRD) [PMID 15174051]; ATP6AP2 (BioGRID) [PMID 33961781]; BBC3 (HPRD) [PMID 15174051]; BRCA2 (BioGRID) [PMID 27433848]; CABLES1 (HPRD) [PMID 15174051]; CAMTA1 (HPRD) [PMID 15174051]; CDC45 (HPRD) [PMID 15174051]; CDCP1 (HPRD) [PMID 15174051]; CEP44 (HPRD) [PMID 15174051]; CFB (HPRD) [PMID 15174051].
AGA interacts with CFD (HPRD) [PMID 15174051]; CFH (HPRD) [PMID 15174051]; CHKB (HPRD) [PMID 15174051]; CLCA2 (HPRD) [PMID 15174051]; CNOT1 (HPRD) [PMID 15174051]; CRB1 (HPRD) [PMID 15174051]; CROT (HPRD) [PMID 15174051]; CS (BioGRID) [PMID 31536960]; CST3 (HPRD) [PMID 15174051]; CTSL (HPRD) [PMID 15174051]; DCD (HPRD) [PMID 15174051]; DERL1 (HPRD) [PMID 15174051]; DGKG (HPRD) [PMID 15174051]; DICER1 (HPRD) [PMID 15174051]; DMD (HPRD) [PMID 15174051]; ECHS1 (BioGRID) [PMID 31536960]; ECI1 (BioGRID) [PMID 31536960]; F2 (HPRD) [PMID 15174051]; F7 (HPRD) [PMID 15174051]; FBXO2 (BioGRID) [PMID 33961781]; FBXO6 (IntAct/BioGRID) [PMID 22268729, 26186194, 28514442, 33961781]; FGA (HPRD) [PMID 15174051]; FN1 (HPRD) [PMID 15174051]; GABBR1 (HPRD) [PMID 15174051]; GARIN5B (HPRD) [PMID 15174051].
AGA interacts with GCN1 (HPRD) [PMID 15174051]; GFAP (HPRD) [PMID 15174051]; GJC2 (HPRD) [PMID 15174051]; GOT1 (BioGRID) [PMID 31536960]; GRAP2 (HPRD) [PMID 15174051]; GSN (HPRD) [PMID 15174051]; GSR (BioGRID) [PMID 31536960]; HBA1 (IntAct/BioGRID) [PMID 26186194, 28514442, 33961781]; HBA2 (IntAct/BioGRID) [PMID 26186194, 28514442, 33961781]; HBB (IntAct/BioGRID) [PMID 26186194, 28514442, 33961781]; HNF4A (BIND) [PMID 14988562]; HP (HPRD) [PMID 15174051]; HPX (HPRD) [PMID 15174051]; IDH1 (BioGRID) [PMID 31536960]; IGDCC4 (HPRD) [PMID 15174051]; IGF2R (BioGRID/HPRD) [PMID 9362483, 33961781]; IGHG1 (HPRD) [PMID 15174051]; IGKC (HPRD) [PMID 15174051]; ITGA2 (HPRD) [PMID 15174051]; ITGB5 (HPRD) [PMID 15174051]; ITIH1 (HPRD) [PMID 15174051]; JARID2 (HPRD) [PMID 15174051]; KCNMA1 (HPRD) [PMID 15174051]; KIF1B (IntAct) [PMID 32814053]; KLK3 (HPRD) [PMID 15174051].
AGA interacts with KRT1 (HPRD) [PMID 15174051]; KRT10 (HPRD) [PMID 15174051]; KRT13 (HPRD) [PMID 15174051]; KRT14 (HPRD) [PMID 15174051]; KRT16 (HPRD) [PMID 15174051]; KRT5 (HPRD) [PMID 15174051]; KRT6A (HPRD) [PMID 15174051]; KRT6B (HPRD) [PMID 15174051]; KRT9 (HPRD) [PMID 15174051]; KRTAP1-3 (IntAct/BioGRID) [PMID 32296183]; KYAT3 (BioGRID) [PMID 31536960]; LAT (HPRD) [PMID 15174051]; LDB3 (HPRD) [PMID 15174051]; MIA2 (HPRD) [PMID 15174051]; MOB4 (IntAct/BioGRID) [PMID 26186194, 28514442, 33961781]; MRM1 (BioGRID) [PMID 33961781]; MYL4 (HPRD) [PMID 15174051]; NCOA3 (HPRD) [PMID 15174051]; NEFL (IntAct) [PMID 32814053]; NLRC4 (HPRD) [PMID 15174051]; NPHS1 (HPRD) [PMID 15174051]; OAT (BioGRID) [PMID 31536960]; OBSL1 (HPRD) [PMID 15174051]; OR2T6 (HPRD) [PMID 15174051]; OR3A2 (HPRD) [PMID 15174051].
AGA interacts with OR8D2 (HPRD) [PMID 15174051]; OXCT1 (BioGRID) [PMID 31536960]; PALB2 (HPRD) [PMID 15174051]; PCDH1 (HPRD) [PMID 15174051]; PCED1B (HPRD) [PMID 15174051]; PDE4B (HPRD) [PMID 15174051]; PDZRN4 (HPRD) [PMID 15174051]; PEG3 (HPRD) [PMID 15174051]; PF4V1 (HPRD) [PMID 15174051]; PLA2G4F (HPRD) [PMID 15174051]; PLAG1 (HPRD) [PMID 15174051]; POLR2E (BIND) [PMID 8984501]; POU6F2 (HPRD) [PMID 15174051]; PPBP (HPRD) [PMID 15174051]; PPP2R5A (BioGRID) [PMID 26186194]; PRG4 (HPRD) [PMID 15174051]; PRKN (BioGRID) [PMID 35256949]; PRSS3 (HPRD) [PMID 15174051]; QTRT2 (HPRD) [PMID 15174051]; RANBP2 (HPRD) [PMID 15174051]; RANBP3 (HPRD) [PMID 15174051]; RESF1 (HPRD) [PMID 15174051]; RLF (HPRD) [PMID 15174051]; RYR2 (HPRD) [PMID 15174051]; SACS (HPRD) [PMID 15174051].
AGA interacts with SARAF (BioGRID) [PMID 33961781]; SCAF1 (HPRD) [PMID 15174051]; SCN5A (HPRD) [PMID 15174051]; SEC61B (HPRD) [PMID 15174051]; SEMA6C (HPRD) [PMID 15174051]; SERPING1 (HPRD) [PMID 15174051]; SETX (HPRD) [PMID 15174051]; SGO2 (HPRD) [PMID 15174051]; SH2D3A (BioGRID) [PMID 33961781]; SH3BP5 (HPRD) [PMID 15174051]; SIL1 (BioGRID) [PMID 33961781]; SLA2 (HPRD) [PMID 15174051]; SLC1A5 (HPRD) [PMID 15174051]; SLC25A13 (HPRD) [PMID 15174051]; SLC9A8 (HPRD) [PMID 15174051]; SORBS3 (HPRD) [PMID 15174051]; SPAST (HPRD) [PMID 15174051]; SPATA31A7 (HPRD) [PMID 15174051]; ST13 (HPRD) [PMID 15174051]; ST14 (BioGRID) [PMID 33961781]; TF (BioGRID) [PMID 31536960]; THRAP3 (HPRD) [PMID 15174051]; TIAM1 (HPRD) [PMID 15174051]; TLN2 (HPRD) [PMID 15174051]; TMEM115 (HPRD) [PMID 15174051].
AGA interacts with TRAPPC11 (HPRD) [PMID 15174051]; TSC22D1 (HPRD) [PMID 15174051]; TTN (HPRD) [PMID 15174051]; TTPAL (HPRD) [PMID 15174051]; TTR (HPRD) [PMID 15174051]; TXNRD2 (BioGRID) [PMID 31536960]; WFS1 (IntAct) [PMID 32814053]; ZER1 (IntAct/BioGRID) [PMID 26186194, 28514442, 33961781]; ZNF232 (HPRD) [PMID 15174051]; ZNF292 (HPRD) [PMID 15174051].